Organism: Homo sapiens
Source: Enrichr library DepMap CRISPR GeneDependency CellLines 2023
Set type: genes whose CRISPR knockout reduces the fitness of a cancer cell line
Resource: https://depmap.org/

Genes (411):
ACD ADAT3 ADRM1 AIFM1 AK2 AKIRIN1 ALG12 ALG3 ALG6 ALG8 ANKRD11 ANKRD49 APEX2 ARMC6 ARPC2 ASPM ATAD3B ATP23 ATP5ME ATP5MG ATP5PF ATRX ATXN10 ATXN7L3 B3GAT3
BAHD1 BAZ1B BET1 BMPR1A BPNT1 BRAP BRAT1 BRCA1 BRD2 C19orf25 C1D C1QBP C3orf38 C5orf34 C8orf33 C9orf78 CA5A CACNB3 CACYBP CAMKK2 CARM1 CBX1 CCDC12 CCDC144A CCDC93
CD2BP2 CDC25B CDS2 CENPF CEP131 CEP295 CERS2 CHD8 CHTF8 CHTOP CIRSR CIT CLCC1 CLK2 CNN2 CNOT9 COIL COX6B1 COXFA4 CPAP CPOX CRK CRYGD CSDE1 CTDNEP1
CUL2 CYP2A13 DAXX DDA1 DDI2 DDX1 DENND10 DET1 DHX35 DIDO1 DNAJA1 DNAJC19 DOLPP1 DPM1 DPM2 DPM3 DRAP1 DSCC1 DSTN DUXA E2F1 EAF1 EDC4 EEFSEC EGLN1
ELMO2 ELOF1 EMC4 EPC2 EPOP ERCC4 ERCC6L ESCO2 FANCM FERMT2 FGFR1 FLII FOSL1 FOSL2 FOXC2 FOXM1 FRG2C FZR1 GET1 GET4 GFM1 GGNBP2 GLMN GLRX5 GMNN
GOSR1 GPATCH1 H2BC26 HAPLN2 HAPSTR1 HCFC1R1 HEATR3 HEATR6 HEMK2 HEXIM1 HMGXB3 HNRNPA1L2 HNRNPA2B1 HS2ST1 HSD17B10 HSF1 HSPA14 ICE2 IER3IP1 IFNA21 IFNLR1 IL9R IMMT INHBE INTS13
INTS14 INTS15 IPO4 IRF2BP2 ITGAV ITGB5 KATNB1 KDM8 KHDRBS1 KHSRP KIAA2013 KIF14 KIF18B KIF2C KIFBP KLF16 KMT2A KMT5B KNTC1 KRABD5 KRT33A KRTAP10-9 KRTAP5-1 KRTAP5-3 LARP1
LARS2 LCE1B LDLR LEMD2 LENG8 LIG1 LIN37 LRRC37B LSM12 LSM14A MBTPS2 MCMBP MDM2 MDM4 MEAF6 MEMO1 MEN1 METTL1 METTL15 MGAT1 MICOS10 MIMS1 MLX MOGS MRE11
MRGPRX1 MRGPRX3 MRM2 MRPL12 MRPL18 MRPL20 MRPL22 MRPL28 MRPL3 MRPL44 MRPL58 MRPL9 MRPS15 MRPS18B MRPS2 MRPS25 MRPS31 MRPS35 MRPS6 MRPS7 MTCH2 MTMR4 MXRA7 MZT2B NACA2
NASP NCDN NCKAP1 NDE1 NDUFA13 NFE2L1 NGLY1 NHEJ1 NONO NR2C2AP NSMCE2 NSUN4 NUP35 NUTM2A NXT1 ODR4 OR1D5 OR1E2 OR2L5 OR2T2 OR2T27 OR2T8 OR4C46 OR4D9 OR5L2
OR6C6 OR7G1 ORC3 OST4 OTUB1 PAN2 PARL PCM1 PDCD5 PDCD6 PDCL3 PEF1 PEX1 PIK3R4 PNMA6A POC1A POC1B POC5 POM121 POT1 PPIH PPM1D PPP1R35 PRKAR1A PRKRIP1
PRSS50 PSAT1 PSME3 PSPC1 PSTK PTCD1 PTK2 PTMS PTPN1 PTTG1 QRSL1 RAB10 RAB7A RANBP1 RARS2 RASGRP2 RBIS RBM10 RBSN RCC1L RHOA RIC8A RICTOR RIF1 RNF25
RPL22L1 RPL41 RPP25L RPRD1B RPUSD4 RTRAF RTTN SEPHS1 SEPSECS SGO2 SHISA5 SHOC2 SINHCAF SIVA1 SLC22A25 SLC25A5 SLC35B2 SLC6A8 SLX9 SNRNP48 SOCS5 SOWAHC SPATA31A7 SPCS1 SPINT1
SPTLC2 SPTSSA SRD5A3 SREK1 SRRD SSBP1 STAMBP SUGP2 SURF4 TADA2A TBL1XR1 TEAD1 TEDC1 TEDC2 TEFM TEN1 TFAP4 THOC6 TIAL1 TIMM17A TIPARP TIPRL TLCD1 TM9SF3 TMEM242
TMSB10 TOX4 TRIM61 TRIO TRMT10C TRMT6 TSC22D2 TSLIG3B TSPYL5 TUBB4B TUBD1 TUBE1 TXNDC9 UBA5 UBAP2L UBE2H UBE2Q1 UBE2S UBE2V1 UBIAD1 UBR5 UFL1 UFM1 UGP2 UNC50
USP1 UTP14A VCL VCPIP1 VPS16 VPS29 VPS35L VPS36 VPS45 VPS52 VPS54 VTI1B WAPL WARS2 WASHC2C WDR26 WDR73 WWTR1 XAGE3 XRCC2 YEATS2 YME1L1 ZBTB38 ZFAND5 ZNF217
ZNF236 ZNF273 ZNF281 ZNF285 ZNF593 ZNF622 ZNF658 ZNF98 ZRANB2 ZW10 ZWILCH

Set: Mel285
